GO term: potassium ion export across plasma membrane
Species: Candida parapsilosis CDC317
Database: Gene Ontology annotations
Description: The directed movement of potassium ions from inside of a cell, across the plasma membrane and into the extracellular region.
Identifier: GO:0097623
Synonyms: potassium export across plasma membrane; potassium ion export from cell
Parent terms: is a potassium ion transmembrane transport; is a export across plasma membrane
Aspect: biological process
Evidence codes: IEA electronic annotation

Genes annotated directly (1):
- ENA2 (Na(+)-exporting P-type ATPase): acts upstream of or within, IEA
